Organism: Homo sapiens
Source: ChEA3, Enrichr query co-occurrence library
Content: the 300 genes that most often appear with the factor in gene lists submitted for enrichment analysis

Co-occurring genes (298):
CACNA1A, FOXD3, HHAT, LIN28A, LHX5, IGSF21, CYP26A1, SYT6, SOX2, JPH3, CHD6, ZIC2, PAX6, HOOK2, ZIC5, TINAGL1, HOOK1, LHX4, EGR2, GBX2, LHFPL3, FOXB1, AURKB, ZIC3, CRABP1,
SP8, PAX2, OTX2, PRDM14, SLC6A2, PCDH8, NCOA3, PPP1R1B, PCDH1, SOX3, LRIG1, NPTX2, DDR2, SYT2, DISP3, LPAR1, HES5, GPR153, LMX1B, RET, EPHA8, BHLHE40, POU3F1, HES2, SFRP2,
ARHGEF16, CHEK2, S100G, GRIK3, LHX1, CNMD, CXCR4, BARHL2, ESPN, HTR1D, RAP1GAP, SALL3, LHX2, AJAP1, FGFR2, CDK5R2, LINGO1, RHBDL3, ALPL, OLIG3, PLPPR3, PCSK9, PXDN, MMP25, REXO2,
CXCL12, ZDHHC22, NR5A2, EN1, ATF3, LPAR3, MOCOS, ID3, NPPC, BRSK2, CELSR1, FEZF1, LRCH4, DLK1, NEUROD1, INSM1, ACTA1, GRM4, NR2F2, WNT3, PAX7, FZD9, CACNA1B, GABRD, LARGE2,
ASTN1, TOX3, LCK, IRX2, EPHA2, USP44, BCL11A, MYCN, SOX1, GLI2, GLI1, NTN1, NR2F1, NRXN2, PAX3, SOX13, PDE2A, RGMA, CBLN1, FZD7, PAX5, RBP7, RPRM, FOXA2, NEUROG2,
ELAVL2, PHF21B, CUX2, GAD1, PTPRU, ONECUT2, EBF3, FST, ECEL1, MYCL, GRHL3, ATCAY, DUSP6, CA4, SEMA6A, PTP4A3, BDNF, CASZ1, GSX1, TAFA4, FOS, UNC5A, CHST8, GATA3, TNFRSF8,
HESX1, CACNA1H, BARHL1, CR2, CADM3, NR5A1, OLFM2, OSER1, PTCH1, MAFB, FLT1, GABRB3, TRIM67, FOXJ1, RBFOX3, VSIG2, CLDN3, POU5F1, SBK1, GDF15, ARTN, VASH2, GDAP1L1, RORA, PRMT8,
KIF26A, TNFSF11, MYC, KIF26B, CCN1, CAMK2N1, CCND1, ROBO3, IGF2BP1, COLEC11, DHRS3, EN2, UNCX, KCNC3, SOX11, FEZF2, ZSCAN10, EBF1, GATD3, JARID2, PKN1, C1QTNF1, NKD2, XKR7, TENT5B,
VGF, KRT19, COL2A1, DLL1, EGR1, VRTN, CDKN1A, JUNB, CRMP1, PDZD4, LIN28B, PRPH, TAL1, EPHA10, DPYSL5, PTPRZ1, VAT1L, CHGA, LAMC2, KCNQ2, JUN, CYP26B1, SLC1A5, MATK, TGIF1,
PDGFRA, NANOG, PROX1, NFIA, HSPB1, FGFR1, PIPOX, GRID1, SHISA2, DNMT3B, IRX3, SOX21, NOL3, CITED4, AGRN, ZIC1, NEFH, HAND1, ID2, ST8SIA3, SATB2, ATP1A2, MRTFA, IGFBPL1, SRRM4,
THY1, RFX4, LGALS12, NPAS4, BMP7, IGDCC3, EOMES, DDIT4, EBF2, CLDN6, PPP2R2B, CCDC177, KCNB1, COL9A2, RSPO1, NSG1, ADM, HAS3, CADM1, SFMBT2, CAMTA1, ARHGEF19, DLGAP2, GADD45G, WNT1,
ANK1, SALL1, CABP7, GRB7, SOX9, NELL2, CELF4, NMNAT2, FBXO2, DPP6, SEMA5B, SIX3, FGF19, NHLH2, DLGAP3, PRDM16, MSX1, GRID2, GPRC5B, KCNG3, DUSP5, KDR, PTPRN2

Transcription factor: HES3 (hes family bHLH transcription factor 3)
